microRNA set: AADN04001825.1
Species: Gallus gallus
Database: miEAA, miRBase Chromosomes precursor

microRNAs (1):
gga-mir-7478
